RELB (RELB proto-oncogene, NF-kB subunit) (part 5 of 6)
Homo sapiens, GTRD 20.06

Method: at least one ChIP-seq meta-cluster of the factor in the promoter, -1000 to +100 bp from the transcription start site

Bound genes, continued:
MIR548U, LOC105372480, LINS1, ADAM9, HDIP1, ITGAL, FLOT1, ENSG00000258674, SBF2-AS1, MITF, EHBP1, POLR3K, BACC1, ENSG00000259641, SYT7, ZBTB20, NECTIN1-AS1, AC116036.2, SLC1A1, PTK6, THOC2, ATP23, ATP4A, ENSG00000250900, MRPL47,
LINC01366, ENSG00000227436, ATXN2, ATF7IP, ENSG00000240033, ENSG00000272319, ENSG00000249240, NPM3, DEPDC1B, ENSG00000261227, MALAT1, TMEM179B, PANX1, LOC124906712, HSPE1, PFKP, SLC26A11, BORA, OIP5, SLC25A28, RANBP3, AC108142.1, GOLGA8M, CES3, PIK3IP1,
PLK1, FPR2, ATCAY, AL161729.3, SLC25A33, SLC35A3, TARDBP, SRPK1, RPS4XP16, ARPC5, ARL8A, MTF1, AC022154.1, PPP1R18, RAB39A, RING1, TIMM8A, SLAIN2, C20orf204, KMT5C, ZSCAN23, RPL24P4, WRAP53, BCAS2, LINC01376,
PSMD1, PAWR, TCF25, ENSG00000225369, SOCS4, RAD1, AC021016.3, AGK-DT, CENPK, LINC01572, NUDCD2, ENSG00000279599, ENSG00000260404, HLA-V, FAM107A, IFI16, ABCD1, LOC105371430, CSNK1E, D2HGDH, PIGU, UBE2M, TH2LCRR, HBS1L, ANKRD13D,
ESYT2, CAMKK2, MED31, USP18, LINC01844, ASCC1, GLRA1, TRAJ47, ENSG00000268266, AC100835.1, RNF167, STK4-DT, ENSG00000254762, SNORD17, KCNH1, AC018653.3, PPP2R2A, ARMC7, CLK4, LOC101927253, ENSG00000275945, ZNF852, GPR180, SEPTIN9-DT, AC079834.2,
RNF31, ARMC1, ACTMAP, RPS6, H2BC4, ERH, PRMT7, MROCKI, TMCC2, ENSG00000262810, AL663074.1, HAUS1, RMND5A, ZNF561, VLDLR, TAMALIN, ENSG00000256128, ENSG00000228782, PAN3, MIR3912, GRB2, MT-TL1, ENSG00000250519, HIGD1A, RN7SKP89,
ZACN, ANAPC1, DESI1, CUL4A, PLBD2, SF3B4, AC069366.2, PDCD5, SLC2A3, RNF24, APOM, DLX1, KIAA1586, EEF1AKMT2, TPBG, PLEKHF2, OR2W1-AS1, LINC00662, ZNF696, SPATA1, VPS4B, ENSG00000224358, SBDSP1, PKHD1L1, TMA7,
LINC01089, RNF34, CUEDC1, PIGH, TSN, ARL1, AC135782.2, RAD9A, FANCI, ENSG00000250727, MALT1, UBE2E2, YPEL3, KIF14, TAGAP, ENSG00000228144, MAP3K5, KRABD3, AL355076.2, ANKHD1-EIF4EBP3, RFFL, AC079313.2, SLK, TPK1, GCLM,
ENSG00000278144, LRRC73, WDR24, CYLD-AS1, ARIH1, IRS1, AC010336.3, ENSG00000272657, SYT1, IGHV3-32, HMGB3P27, JAGN1, DPF3, RHOBTB2-AS1, C4orf36, TSFM, USP6, HHAT, SIRPB1, ACTR6, PRUNE2, SUDS3, POLI, NFXL1, LOC105376219,
CLCN2, SENP5, CLTA, THBS4, DPH2, SNX32, ENSG00000246889, EML1, ENSG00000196433, APPBP2, ENSG00000250562, STMN1, HS2ST1, POR, SAMTOR, ARHGAP8, ZNF45, SUMO3, IFT52, CFDP1, INSIG1-DT, PSORS1C1, POLR1F, LCT-AS1, ZNF335,
H2AC13, MAP4K4, EZH1, ENSG00000253917, NPAS4, CCT4, GRIN2D, RAP1GDS1, ANXA4, AC133552.5, TLCD3A, ILDR2, ENSG00000224897, AL020997.2, LINC01342, MIER1, RNASE13, SMAD3, MSL2, AL731577.2, AC012485.1, RNF139, ENSG00000251235, SLC25A25, MIEN1,
CRIP2, CD2AP, FAU, MRPS28, CHRNA1, DGKQ, CLPSL1, C7orf78, ZNF428, ELL, EIF4EBP1, AC025810.1, MTX3, CHD2, LGALS2, CAMKK1, FOXP4-AS1, ENSG00000151067, PABIR1, ERCC2, ESR1, COX7C, ENSG00000279430, SUCLA2, FSTL3,
KYAT1, MIR4645, TIGD5, CBR4, MRNIP, RNF103, CYP4A43P, CNTN5, PIWIL2, TMEM143, PEX10, MMP11, NTHL1, ENSG00000122043, EED, ALAD, MIR4538, PRXL2B, GCAT, FBXO45, HECW2-AS1, CD68, HSF4, SLC35E3, ENSG00000280537,
DNAJC1, ITGAV, TMEM134, ENSG00000225770, B3GNT2, MYCBP2, LOC388282, AL162231.2, SSPOP, TFAP2E-AS1, CDK2AP2, NXT2, LRRC75B, RN7SKP128, MKI67, HLA-DRA, AC135166.1, ENSG00000260806, CKLF-CMTM1, PHF21A, ATP5F1E, CSF1, RPS6KA3, MYL12-AS1, NDEL1,
SF3B2, SEC62, ETV4, MIR6781, ENSG00000259984, ZMYM6, KRTAP9-6, HNF1B, CELF1, FZD9, ISG20, PLEKHM3, TRMT6, PPIF, LOXL2, TOMM7, TOMM70, XXYLT1, LOC100419503, RPL13A, ZNF202, PRRT4, SETD9, RPS6KB2, MIR3180-4,
ENSG00000228118, EMP2, TCAM1P, ZNF383, MCUB, ARHGEF12, ENSG00000250938, ALAS1, MIR4638, UBE2Q1, C2orf76, UST, MGRN1, CNOT7, ADPRM, FAM234B, PGAP2, GNPTG, CCP110, USP15, LOC105372705, EMC7, AC114271.1, TMEM259, EXOC3,
RBP1, EXOSC1, SPRING1, NEMP1, LOC100996437, MMP9, ENSG00000282890, ENSG00000244255, JAK2, VPS26A, TSNARE1, DPH7, ENSG00000148362, SLC25A46, ENSG00000267552, API5, UNC80, PLIN5, C16orf95, SEC23IP, MYO1G, AC017083.1, KANSL2, ATP11C, ANAPC11,
CNTNAP2, ZNF875, LOC100507053, LOC101927687, MTCH2P2, TMEM106C, MMEL1, ANKRD10, RPL23AP70, LOC101927377, RNU6-227P, MOB1B, EIF2B4, PIP5KL1, ATP6V0E2, LIN54, RPL34-DT, ENSG00000280440, AC005696.1, ENSG00000261442, ZBTB12, TBL1X, ZNF420, DEF8, PIP5K1B,
CENPM, B4GALT4, DFFB, ENSG00000255342, STK11IP, STAC2, LINC00667, FCAMR, BAG4, SDAD1P1, NTN1, RAB7A, DHFR, RALY, HTR3E, CASP9, U2AF1L4, ZNRD2, ENSG00000245059, HACE1, PTGES, CXCL16, ZNF410, CEP135, SNED1,
OTX2P2, TTC8, PODNL1, IPO13, ENSG00000230570, CYP4F22, ENSG00000269476, TENT4B, CGNL1, SMPD3, TXLNA, ENSG00000259333, JMJD6, PGM3, ATP2B2, MED28-DT, MT-ND4, SNAPIN, NAPEPLD, PLA2G4D, ANKRD33BP1, PATZ1, ENSG00000228639, ENSG00000257052, DACT3,
SRRM5, AGPAT5, EIF3K, LRRC8D, IGFBP7, CC2D2A, ENSG00000272162, AC063919.1, MZT1, ASS1, ZC3H10, RBM17, HTRA1, GPATCH2L, SRGAP2C, AL160313.1, LINC01132, SFXN5, CLIP1, USP35, CD36, MPI, KCNN1, MORN1, DNAJA2-DT,
ZNF775, SHANK1, CCL3-AS1, RAB2A, PI4KB, AC104695.4, SIX4, FUOM, ENSG00000234008, SCYL1, ENSG00000267751, POLR1H, ENSG00000267245, ENSG00000196605, SYNPO2, IFNG, LINC01671, GTSE1, ZSCAN9, GNL2, SCARB1, BRCA1, SLC25A44, MIR6825, G2E3,
ENSG00000268364, SMC3, AL133372.3, SYNGR1, ENSG00000261553, PRDX5, ENSG00000255104, ATF5, MIR4515, ZNF271P, ATP9B, NCOR2, ENSG00000234418, LOC101928782, FTSJ1, CIAO1, NTRK1, CWC25, IFT20, OAZ2, OASL, C22orf39, ENSG00000242073, ERI3, ENSG00000279212,
DIS3L2, ENSG00000230021, LETMD1, AC092720.1, SRGAP3, ZNF823, ZNF56P, STOML2, AL135818.1, RPL36A, COPS3, TMEM120A, PLGRKT, AC068831.6, SNORA60, ABT1, PSTK, FKBP15, RNF41, LAMB3, ENSG00000265342, AP001267.2, MOV10, RHEX, PKD2L2,
PIF1, DYM, ZNF771, DAZAP2, TRIM44, CNPPD1, TAF3, IL1R2, ASH1L-AS1, CLUHP3, ZNF780B, TIMM17A, TTC36-AS1, B4GALT1-AS1, PRKCE, ENSG00000259687, AP3B1, RTL10, GUSBP2, SLC35D4, HECW2, RRN3, WDR27, KRT36, MAPK11,
JAML, KDM3B, ENSG00000260249, RSU1, SLC12A9-AS1, FZR1, SNORD118, NDOR1, LDHAL6B, TTLL3, NRM, MED13, GAN, UBL3, ENSG00000273217, ENSG00000234062, C6orf120, TIMM10B, RPL18A, NAT1, LPCAT4, RAPGEFL1, MIR4487, MIR4769, LOC124902923,
SOD2, MN1, FUCA1, SYCE2, ULK1, SEMA3D, HMGB1P44, TGM5, AC105137.2, AASDH, CLASRP, CLEC7A, NIT2, ENSG00000266844, ELMOD3, SLC16A5, RNF208, MROH8, ENSG00000255966, ENSG00000223503, TFB2M, EZR-AS1, TAF4B, TSC1, LZTFL1,
AC242426.3, MTUS2, AL627171.1, B3GALT5, GNPDA1, HMGN3-AS1, AARSD1, PCGF1, TRAPPC2, CFAP210, ENSG00000225979, ENSG00000267144, NOP16, TRAJ52, IGF2BP3, LIG4, AL031432.3, MSANTD4, SRGAP1, PHLPP1, AC099552.3, ENSG00000225981, ENSG00000253633, ELMO1, IGHV3-23,
RPL26L1-AS1, RAET1K, IQCB1, ORC3, ANKRD36, ZNF691, LAMA3, RN7SL3, PKD1, WNK2, PARG, ENSG00000279907, RPL21P2, HOXD12, ETV6, ENSG00000253133, RPL4P5, COX11, ZNF408, DNAJC30, NISCH, ZNF350, MINDY2, KLRK1-AS1, AC009126.1,
DPP9, TBC1D8, KLHDC9, RNF113A, DYNC2LI1, FOXM1, CNP, ENSG00000260031, ENSG00000283590, NDUFA5, ENSG00000271412, FHOD3, SFPQ, AC117473.1, CTNNBL1, ENSG00000226803, AC092120.1, TBC1D23, CMTM3, VEGFA, NUDT8, SCO1, PELI3, FTLP8, TUBG2,
REELD1, IL27RA, SAFB2, VCL, PRSS2, AC008735.1, NT5DC1P2, TIMM13, AP000936.1, ENSG00000269069, ENSG00000239911, ENSG00000232022, CNGA4, POP5, SYNE2, POC1A, ENSG00000256632, TMEM74, SERPINE1, FOXO3, GET3, ENSG00000259700, CD28, AL023881.1, CICP12,
DCPH1, ENSG00000283695, SH3BP1, CMTM6, COL28A1, POU2AF1, ZNF445, ENSG00000226314, RAB4B, PRDX3, CD46P1, NUS1, ZNF398, CELF6, TM9SF1, ENSG00000241228, FAM135A, RNU6-643P, TRA2A, AC002480.1, RPAIN, ATP2B1-AS1, ENSG00000215447, ERCC1, MIOS,
KLHL6, APLP2, ELN, SMNDC1, CCDC117, EOLA2, MIR3196, AANAT, AC074344.2, BISPR, ZNF622, C11orf68, ZNF543, TSHZ2, NIF3L1, ENSG00000232739, MAD2L2, ENSG00000237786, KIAA0319, TRIM27, LDB1, ZCWPW2, AC109347.2, ZNF491, ELOB,
TRAJ13, YWHAEP7, DPAGT1, AC008763.1, FGF11, UXT, MAP2, ZSCAN32, ZC3H13, AC010761.5, RAB1B, FAM110A, NAPG, BBX, SLC39A14, DPYS, NOCT, LACTB2-AS1, CREB3L3, NOL4L, AC020659.2, SIGLEC17P, DMTF1-AS1, LINC02139, EFCAB6-DT,
GPD1, AL122017.1, ARFIP1, Z93241.1, TSHZ1, NEK4, ZNF783, AL356387.1, GPS1, LINC01140, LINC02920, TOM1L2, OGA, SLC4A4, CSNK2B, AKIRIN1, CD96, LOC124900275, FER1L4, PDK1, UTP23, WRNIP1, THAP12, CCDC83, FHIT,
ALKBH3, FEM1B, CTSZ, LINC02987, CARD8, CSF2RB, ENSG00000267475, VPS37D, CCT3, LARP6, VIM-AS1, STX16-NPEPL1, SLC16A6, ENSG00000262352, VSTM4, PRMT6, MB21D2, BIRC5, JUP, AC008443.3, RXFP2, UBE2Q2P1, CTTNBP2, MRPL53, TOMM20L,
ZNF510, MAP3K3, MIR4526, EML6, SPEN, GOLPH3, MIS18A, RN7SL525P, ENSG00000249743, RNASEH1-DT, STAM2, CISD2, TRAPPC6A, SNAPC5, KARS1P1, UBE2Z, DNAH3, SOWAHCP5, PTDSS1, ATG7, ARHGEF2-AS1, REXO5, CFP, ITPKA, ETS1,
ZNF503-AS1, TCFL5, POC5, CLK3, RNA5SP138, HDAC11, MAPK6-DT, SUN2, ALDH3A2, TSTD2, GALNT7, LOC101927259, MRPL33, NPC2, DTX4, COL1A1, DNAJC25, CTNND2, LOC124901582, ZNF277, NUDT22, RPN1, ZNF524, CCT8, IRAG2,
AC025437.4, NSFL1C, TBCA, PELI1, VIRMA-DT, VWA3A, RBCK1, TTC33, IFNAR1, ENSG00000120709, PRRT2, AC110769.1, RDH10-AS1, Z82214.1, ARHGEF33, ENSG00000248275, SWT1, RAB3A, FKBP7, AC079336.1, TRUB2, FASTKD4, PIH1D1, MRPL18, SORL1-AS1,
TRMT10A, AC008403.3, RNU5E-4P, ENSG00000251535, ENSG00000260526, CHLSN, MIR1-1HG, BRSK1, USP9X, ENSG00000255533, SNHG32, BROX, LOC124902108, NCR3, FGD3, MARCHF7, PPM1B, RASSF3, ENSG00000230155, CAPN2, THTPA, RAB38, ENSG00000230521, AC242842.1, BAP1,
IQSEC1, HDGF, SLC38A2-AS1, SDHAF4, ARPC4-TTLL3, AC073263.2, KLHL29, DIP2A, ZNF436-AS1, AC010485.1, AC016526.4, CUL2, KIFBP, ENSG00000279775, MRPL54, CHI3L1, ZNF525, GSG1L2, LINC00968, ENSG00000251396, PTGES3L, GLT1D1, COQ7, LINC00869, SCG5-AS1,
ISCA1, BOLA3, TRIR, PRKAB1, TAF1D, FDFT1, AC018511.1, ACADM, AC009630.2, NUSAP1, ELAC1, LRRK2, REX1BD, SFRP1, RLIG1, MYO1D, ERP29, KDM1B, TOR1A, YIPF1, PGAP1, TIMM29, SLC25A43, TNRC6C-AS1, LOC100422300,
H2BC11, RAD51C, FGD5, FLJ33534, RAB17, MTCH2, ADGRL1-AS1, SEPTIN11, CTB-30L5.1, FTCD, TTC7B, TMEM101, AARS2, TMBIM6, DHX40, SPIRE1, TSG101, NUP35, CEP295, PGBD4, HNRNPK, SDK1-AS1, PPP6R2, MZF1, CPNE4,
SCLT1, EPSTI1, RAB24, ANKRD20A11P, STIP1, LINC01711, EIF4A3, MLLT10, PCBD2, PATL2, ADD2, ZSCAN16, TRAPPC11, NEO1, TRAJ12, ENSG00000235944, TMED1, GJA3, CNTN2, MIR466, DNAJC5B, NFS1, ENSG00000279777, AC011450.1, WASHC2A,
RASSF10, RSL1D1, NEMP2, ALDH5A1, SPEG, MICALL2, ZFP1, LOC124902769, EFCAB7, ENSG00000227078, SPAG8, DNAJB9, HYPK, SNORD12C, LOC124904522, CR1L, ENSG00000177337, POM121C, NODAL, CASTOR3P, ENSG00000256030, ENSG00000272446, SNORD36C, GATC, LINC02210,
PNKP, AL035427.1, AL365295.1, LOC124900247, DNAH2, TTC9C, MT1IP, ENSG00000254450, IL10RA, METTL4, FPGS, CDKN1B, NFIB, SNORD55, SAXO1, SLC37A2, SYVN1, HAUS4, GNRHR2, C1GALT1, SHOC2, PCYT1B-AS1, ESF1, ENSG00000280304, ENSG00000253813,
ACKR2, KIRREL2, ADAM10, PARP2, NEDD8, SPINDOC, CCNDBP1, EBAG9, RSF1, ZDHHC24, ZNF784, RN7SKP34, SLC12A4, BRMS1L, HSD11B1-AS1, HMGN5, MRPS27, NAGK, POLG2, HSD52, ENSG00000214534, USP42, PRH1-PRR4, ENSG00000282278, ENSG00000261220,
SNORA70G, KDM2B, AC024610.2, ENSG00000229097, PLXNC1, ENSG00000227540, CEP72, RBSN, EIF2A, RGS7, ENSG00000164053, CCER2, SLC5A6, CD55, YWHAB, ZNF969P, LINC02593, ACO2, KIFC2, RNU1-52P, ACIN1, AC087257.1, ENSG00000233806, HIPK1, DLAT,
CTSC, BTG1, SORBS3, TRUB1, SEPTIN7P9, RPL6, HSBP1L1, B3GNT6, AL133551.1, ENSG00000268784, COA8, ELOF1, TMEM161B, DCTN6, CCDC59, ADSS1, MAX, ARHGAP26, VAMP1, MT-TL2, HAPLN1, MIR142HG, CAB39, FBLN1, ENSG00000249673,
CRKL, MAP2K7, TPM3P9, ILF3-DT, CCPG1, TNFAIP1, PPP1R13B, MT-CO1, DNAH14, SPESP1, MIR1245B, WDR3, XRN2, HNRNPM, WDR82, EME2, AC021678.2, ARHGEF18, AL360157.1, WHSC1L2P, ZNF512, PITPNC1, VPS50, E2F4, TAF2,
PGS1, TOP3B, MRPL11, METTL1, XPO5, PSMG3-AS1, TNFSF13, AL161756.1, SS18L2, ENSG00000256385, LYN, ENSG00000259712, P2RY10, HSPH1, SLC44A3-AS1, ST7-AS1, ENSG00000279613, PTK2B, KRI1, WDR44, TTC39A, ARMC8, SNX13, TXNDC16, KLC2,
AP001453.1, SLFN11, RNASEK, ENSG00000236352, SNRPD3, RAB13, PSMA2P3, HILPDA-AS1, TAFA2, CCDC71, PIAS3, SLC22A4, RAVER1, SHISA8, GK5, PIK3R1, SPTBN1, TXNDC12, AC090360.1, ENSG00000236021, TRGV5P, TDRD7, AC037450.1, SLC71A3P, N4BP2L2,
RNU5A-8P, AC135012.1, PTPN6, CABP1, AC074029.3, SPATS2L, MED20, JCAD, ME2, RNF112, AL691482.3, ZNF778, STX1A, SLC38A12, ILF2, KSR1, LOC101928372, PFAS, NEBL, OSTCP1, ENSG00000279956, RNU6-1158P, SIGMAR1, ENSG00000268279, AC016405.2,
ADGRF3, ECHDC1, IPO5, DDX51, ZNF141, HCN3, KDM5B, AC008735.2, ENSG00000255507, AC121764.1, CCZ1P1, SERTAD2, CFAP418, HEBP2, KDM4D, ENSG00000232879, ZNF511, LAT, ATAT1, ZBED8, CCDC88B, QSOX2, CDR2-DT, ENSG00000254791, LOC124904631,
SLC38A9, ENSG00000279097, GAR1-DT, TERF2, AP003419.2, HSPA2-AS1, EXOG, PEDS1, TIMM8B, MARCHF8, CUL7, ENSG00000274798, SNAPC3, ENSG00000231840, GLYATL1-AS1, EFNA4-EFNA3, ENSG00000268742, AKR1A1, PHF21B, BTF3L4, ENSG00000140650, ACADS, CCDC28B, ENSG00000268400, MYO5A,
MIR449C, AL390816.1, ENSG00000258186, PXMP4, LINC01409, NQO1, RBM5, TRMT1L, CYB5B, ENSG00000232857, GPN3, CCNH, AC104123.1, ZDHHC18, SLC27A1, LINC00620, ARAP1, SLC25A42, GFI1, MTHFR, SNHG31, ATRNL1, ENSG00000279485, KCNC4-DT, DYNLT3,
GAB1, KLK2, TGFB1, MRPS16, AC083843.2, PIK3CA-DT, TMEM51-AS2, RALBP1, ORMDL2, EFHD1, EXOSC8, MEF2A, BCLAF3, AP3B2, CCDC88A, RRM2B, DDX59, ZDHHC3, NSA2, EPS8, NIPBL, CHRM3, LINC00973, SLC35F1, HNRNPR,
RPL7AP47, ENSG00000251301, MSGN1, ZNF155, ZNF692-DT, ENSG00000229498, PGM2L1, ATAD2B, AC131956.2, ENSG00000277653, UNC45A, SAFB, DHX15, MYL11, CDK11A, MBD1, SLA, AC114760.2, PIGL, TRIM47, ENSG00000237436, HLA-DQB1, TEKT2, RN7SL557P, MRPL39,
AF127936.1, ASGR1, RSKR, CD164, TMSB10, PPP1R12A-AS1, CTTNBP2NL, GDAP1, PDAP1, TMEM33, TADA3, ENSG00000214900, ZNF641, APH1B, ENSG00000279368, SSB, NRDC, ENSG00000283198, TEX2, ENSG00000261496, SSH2, C2orf92, ZNF598, MIR5194, RNU4-9P,
ANXA5, HDHD5, SHANK2, RNU6-893P, PISD, CHCHD6, TSNAX-DT, VPS51, KCNJ2, ELP6, MAPK9-DT, ENSG00000253390, SPDYA, DCC, STK11, RBM4, AC010547.2, ENSG00000166848, ENSG00000226944, LRRK1, NR1D2, ENSG00000260927, FBXO9, ENSG00000259316, ENSG00000260173,
AF129075.2, ANK3, GTSE1-DT, CERS4, SETP6, MYD88, INPP5B, RAB5B, PTOV1, SMU1, ENDOV, ENSG00000267059, TDRKH-AS1, CCNL2, ZNF594-DT, AXDND1, PPP4R4, CCDC163, NIBAN3, RPL39L, PERM1, MZB1, DHRS7, AC011498.3, GTPBP3,
HFE, SARAF, DISP1, PLXNB1, EOLA1, DDB1, TMEM205, UBE2N, ZNF205, PRKAR2B, STRIP2, ELOA, BTG2-DT, SYP, WDR62, RIPOR2, TSC2, PRR11, PABPC1, AL139286.2, RASAL3, PCDHGB7, CHIT1, LINC02154, CCL5,
LENG1, TSR3, WBP11, TBC1D16, NOD1, INCA1, SIAE, DTX3L, RELL2, C15orf40, ASB7, RNFT1, ENSG00000231188, ENSG00000226048, PXN-AS1, CSE1L-DT, ENSG00000235366, CCND3, PACC1, ENSG00000272459, OSM, MED7, PSMB9, LRRC8E, RAD18,
TXNL4B, CNOT1, ENSG00000280167, NTAN1, TMEM41A, DIAPH2, MRTO4, SNORD48, ENSG00000277119, WDR20, ENSG00000233902, PTPN23, ENSG00000275646, NRXN3, KRT2, CBX7, EIF4ENIF1, MALT1-AS1, SCMH1-DT, CD27, ENSG00000233327, ENSG00000252461, ENSG00000258629, ENSG00000259725, ENSG00000242267,
PLOD1, MGAT4A, SRD5A3, ENSG00000249898, SNORA24, KCNJ11, ACBD4, LOC100130357, SIPA1L3, BLOC1S1, GMNN, PMPCB, CYB561D2, FAM199X, TMT1B, ENSG00000259784, ERMARD, MRM2, SNTG2-AS1, LBHD1, ENSG00000275630, IVNS1ABP, ZFYVE19, PRELID1, TTC28-AS1,
CDK5RAP2, ENSG00000258457, DBT, BANK1, PTTG1IP, ATMIN, FHL1, AC010768.2, SPNS1, ZNF547, STIM1, AC136475.9, GASK1A, PNPLA3, PTCD2, ENSG00000244717, NDUFS2, CAMLG, ARHGAP31, METTL26, ZNF655, STAG3L3, DCLRE1C, KCTD20, XPA,
TMEM14B, CRTC3-AS1, UBE2D2, LIMD2, LINC02643, IFT74, AC084757.2, DNAJB5, ZYX, STIM1-AS1, HTATSF1, UBFD1, DDX17, EPB41, CPXM1, LINC02126, KIF13A, RPS6P17, AC105094.2, LINC01585, AP5Z1, ROBO1, SLC9A3, RNU1-134P, RUVBL1-AS1,
ZBTB7B, CDK5RAP1, KIF25, CEP20, FAS, HDHD5-AS1, TMEM8B, FAM120C, AC003102.1, ACSS1, LOC389602, TIGD6, TSKU-AS1, NIM1K, USP20, RPS26P59, ZHX1-C8orf76, MOGS, DIXDC1, MPHOSPH9, AC244034.2, EAPP, ATP10D, MICA, MYBBP1A,
EHMT1, SLC60A2, ST20-MTHFS, NOP53, AL133481.1, ADAM19, DARS1, RBM22, DPM1, TRGV5, ENSG00000258404, ENSG00000278952, APEX1, IL15, ALCAM, AC034102.3, LINGO1-AS1, TRAV3, RALGPS1, MAPK6, CLDN14, SLC30A6-DT, RNU6-333P, ITK, LRP11-AS1,
ENSG00000279048, RNU6-9, CDNF, QTMAN, TPGS1, NRBP2, DIO1, AC009159.1, CACFD1, OXLD1, SCAF8, ROBO4, FBXW7, URI1, VASH1, KXD1, ENSG00000271380, FSAF1, SIX5, MAD2L1, HSPA12A-AS1, ENSG00000276923, SLCO1A2, ASAP1, AC010487.3,
TMED5, GMPPB, RSBN1L, CD276, AL132857.1, TUBE1, FNDC11, CTSW, FUT7, TRIM21, MTLN, CDH24, RN7SL824P, AC093865.1, ZC3H12A, DALRD3, SDHAP1, SPTAN1, AL096828.1, SEC61A2, KATNIP, NDUFAF2, ZNHIT1, ENSG00000250485, ENSG00000237753,
BSG, MFF-DT, HMGB1, STAR, RINL, AGRN, MEI1, FAM193B, RACGAP1, MPP1, ACTA2, EGR4, IKZF5, CNNM2, AL645608.4, SEC22B, ARMC6, ENSG00000272865, LINC00114, AC012313.9, STARD6, UQCRC1, RAP1GAP, WWP2, PBX3,
C3orf86P, MYL6, RNFT1-DT, ZNF529-AS1, RNU6-1237P, ADA2, AL008718.2, CDK8, SYT5, UBE2C, ATAD2, TMED3, IFNAR2, USP34, LINC01467, PIN4, RPL7AP81, MYOF, TTC9, ENSG00000228286, SRP14, AP000944.1, NICN1, C19orf48P, PLAUR,
CARD18, APOBEC3C, MEPCE, ACSM1, HMGB2, CYB5R3, TMEM161B-DT, ENSG00000272081, ENSG00000230124, HAPLN3, SLC25A12, KLHL28, KRT19, NUDT21, TWNK, ENSG00000249519, UBE2L6, ENSG00000235785, EDDM3B, HNRNPA3P16, FOXC1, ST8SIA1, AP001107.2, WWOX, ENSG00000231544,
RANBP1, ADAP2, EIF4A2, LSM14B, FAM227A, RNF187, SLC35A5, XPO1, AC010761.6, ADAMTS7P4, GPHRA, ZNF174, NUDT17, VANGL2, IFT43, FGF13, ACTG1P16, AC021594.2, ARL8B, INO80E, TNNI2, PLEKHO2, LINC00607, ZNF251, KHK,
CD59, ASTL, CYP51A1-AS1, FDPS, ATXN7L3, ENSG00000247381, PELATON, CHTOP, ABHD5, NUTM2A-AS1, PKIA, BSN-DT, PLXDC1, CITED2, RPS26, PKNOX1, FAM215A, PLK3, SSRP1, MIF4GD, ARTN, SH3BP5, EMD, ALDH1A2, CHID1,
USP7, IL2RG, NUCLEOLIN, TMBIM1, LOC105371279, PRIMPOL, MAN1B1, CCDC93, ENSG00000269961, GRM5P1, GYS1, CHD1, VCF1, LUC7L3, RUSC1, ARSK, RHOH, AP2B1, FAM234A, AC010997.5, TMPRSS7, LSM12, MAU2, LRRC52, AC023830.2,
AP3S2, UBA5, ENSG00000283233, MIR3690, PITPNA-AS1, PEX26, PTGES3L-AARSD1, RPA2, ENSG00000237166, FXYD5, AC068473.5, MRPL55, BRF1, TRAF7, RARS1, CREB3L2, C6, NEK2-DT, AIMP1, ZNF35, LIN7C, SELENOF, XRN1, SAMD13, PCED1B,
ENSG00000276179, CHCT1, CFAP119, CFAP97, TMX1, ENSG00000264860, ZFAS1, ABCD2, UFL1, H3-3B, ARHGAP19, CYP2E1, LINC00877, ZNF837, ENSG00000248101, ENSG00000279302, RPL36A-HNRNPH2, ZKSCAN5, NDUFAF4, ADCY8, ENSG00000276089, HTR5A, ZNF230-DT, TLDC2, ENSG00000198106,
MLEC, GFAP, KDM2A, KCND3, PTS, VIM, NKX2-5, KPNA2, PRRC2A, OSBPL5, FASN, ENSG00000236540, MIR4500HG, AC104187.1, KIAA1671, MIPEP, ENSG00000238045, SLC1A3-AS1, RTTN, KCNAB2, MRPS31P5, GNA15-DT, AC110011.1, CD99P1, DUS2,
FAM111A-DT, YTHDF3, PGLS, YPEL2, AHNAK, RTN4, VCPKMT, MIR5195, TJP2, FAAP24, RPL7P50, ENSG00000276805, IL12RB1, AP001160.3, ENSG00000233797, ZNF319, UBE2V2, AC004263.1, C17orf114, SEM1, ZNF235, ECT2, ENSG00000265008, LUC7L, EP400,
DTNBP1, TRIAP1, SNORD116-16, ANKUB1, AL162253.1, DNAJC2, NVL, MIR6089, RN7SL586P, LYRM9, MADCAM1, POT1, ENSG00000279209, DMAC2L, DEDD, CRIPT, RPL41, ZBTB44, ATG9A, SLC31A2, DEPDC5, DAAM1, DHX36, HCAR3, ENSG00000228201,
AC010168.2, STAG2, SNAP23, CKAP2-DT, CNOT12, HAUS5, ENSG00000269388, ABCF3, AIF1, MCTS2, SDSL, AC024575.1, AC008438.2, BHLHE40, BMS1P4-AGAP5, ANKRD53, GOLGA3, TRIM61, SLC43A3, ENSG00000263154, DAND5, BFSP2, LAMTOR5, SDK1, ELFN2,
LRRC58, NEK8, CHEK2, CEACAM19, SRRT, AP3S1, GDPD5, HEPH, PRPF4, LINC01806, MAP3K14, MTND2P27, AC068724.1, PHKG2, ACOT2, NUDCD3, CKAP2, RPL7AP82, FXYD2, E2F2, MIA, CECR3, ENSG00000230091, ENSG00000269026, PSME2P2,
ENSG00000278863, SNORD101, MIR4293, ENTPD2, GPR15LG, CLEC6A, HNRNPH2, NRAS, SLC29A1, MORN4, LYSMD4, CEP83-DT, AL121894.2, RN7SL160P, BRD8, NSUN2, ENSG00000279742, ABHD2, AL158817.1, POLR1B, HARBI1, ATP8B2, LINC00698, AC016876.3, MT1H,
MGAT4B, KAZALD1-DT, RNU11, LARGE1, HERC5, ENSG00000235522, EEA1, PLEKHG4, ACTR3, SPA17, ENSG00000253364, ACTR8, PNKD, AC012508.2, IER3, MMP25, SGO2, PAPOLA, PSMD4, ENSG00000276105, PDZD11, ENSG00000242244, AC103952.1, MIR150, ENSG00000274836,
RB1CC1, RHBDF2, KHDC1, FAM216A, ENSG00000248121, P2RX4, PATL1, ENSG00000272967, KCNIP2, ESS2, ZNF772, FASTKD5, HRH2, RAB42, RRBP1, ENSG00000260803, EGR1, YBX3, ENSG00000279491, RPL34, TBX10, GPRC5C, H4C16, SEL1L3, NUTM2B-AS1,
MED16, RPS24, OTUD5, ENSG00000271741, ENSG00000267156, CHAC1, CELF2, MT-CO3, ENO3, ENSG00000277496, FBXO46, LRRC14, ERICH3, ZNF865, ALG10B, COG6, AC103724.3, AP4B1, CDKAL1, RNA5SP476, C5orf34, ZCCHC10, AC012358.3, OTOF, CKAP4,
PPP2CB, GPD1L, ZC3H12C, GDAP2, RPL34P22, ENSG00000233547, SAA2-SAA4, SMG8, LINC01348, ELOVL1, ITPRIP, TRIM59-IFT80, DENND2A, PHF2, CPEB2, ENOSF1, RBBP8, FOXJ3, RNU6-910P, ENSG00000272921, SUSD4, ZNF250, PTPN1, BRF2, AF230666.1,
PEX13, DUX4L26, NDUFA8, SH2D3A, TBKBP1, INTS2, LINC02579, MAP3K11, CMPK2, COPG1, ENSG00000214646, LINC01015, PHYKPL, NREP, IGKV1D-37, SLC25A53, CDIN1, GCC2, ARL6IP4, MCM10, MKNK2, CAPN5, ENSG00000105889, WNT10A, CDC123,
LILRB1, DCAF6, PPAN, CNEP1R1, PUDP, CABLES1, FAM86C1P, RNU6ATAC7P, MIR9-1HG, ENSG00000280607, COPA, ENSG00000213558, CLDN14-AS1, ADGRB2, ATP5F1B, CPNE1, PDSS2, WDFY1, AL357033.3, PPP1CB, MBIP, OTULIN, XIRP1, TRPV3, PRKCH,
ENSG00000261420, GCSAM, SMARCAD1-DT, PUS7, PECR, C1RL-AS1, KCNF1, CLTCL1, ENSG00000256073, MIR4470, PQBP1, AC010280.3, ENSG00000144455, BIRC3, CDC42SE2, IPO11, DNASE1L3, AL034548.1, NOP10, ENSG00000257953, MT-TM, AP001269.4, DGUOK, RUSF1, MTG2,
NFATC2, SRD5A1, NEMP2-DT, UBAP2L, WDR13, BPNT2, AL135999.3, RAD54B, AC006058.3, TTF2, ENSG00000279748, BBS2, MRPL57, RELA, HIVEP2, ZDHHC15, ENSG00000188086, UBE2I, VSTM2B, LINC02642, GPR161, SDAD1, CDH18, AKR1B1, RPS20,
ITSN2, NUP54, AC090503.2, SDCBP2-AS1, AC027307.1, PSMB4, ENSG00000267022, WDR43, AC093512.1, PDE1B, ZBED11, TRAJ7, ANTXR2, MRPS18A, NOLC1, ENSG00000268186, FXR1, ABHD12, UBL7-DT, TRAK2, ENSG00000260678, CPD, AL645939.4, ADAMDEC1, GFER,
DNASE2, MICALL1, MXD1, SNORD50B, HOMEZ, PSMD12, DVL3, ACYP1, ATG4B, RHCG, ECD, UBAP1, SKP2, PYGO2, IFI44L, ACTR5, ZC2HC1A, GTF2B, GH1, ECI1, FAM229B, RPL27, AL031665.2, CIPC, RNU6-137P,
GPBP1L1, GTF3C6, PCLAF, CNN1, SLC66A2, ENSG00000263809, SELENOOLP, SHF, ZNF544, RNU7-10P, ACAA2, PLEKHA7, MBLAC2, RANBP3-DT, CLASP2, SPECC1L, SCIMP, ENSG00000244676, CASC11, LOC101929657, ERBIN, EIF3E, TEFM, EFTUD2, GNAL,
TMC6, SMC6, PUS7L, LAMP3, SEL1L, AL137779.1, ABCD3, FALEC, LIG1, RAB17-DT, HAX1, MED14, ENSG00000182621, FBXL20, STRADA, LOC101928881, ATP1A1, DHX8, AL033543.1, ENSG00000223475, OBSCN-AS1, TMBIM4, TK2, ENSG00000231991, LCK,
TSPAN15, RACK1, PDXP-DT, TUBGCP5, KCNAB1, HSPA8, MORC2-AS1, SLAMF1, LOC102723701, KIAA0040, SRRM1, SAMD4B, ENSG00000253582, PACRG, LOC105377134, ZNF230, SNORD3J, POLK, ADCY6, CHAF1A, SSR3, TESK1, ENSG00000271429, ENSG00000219190, ENSG00000255073,
ENSG00000263013, FBXO48, BRIP1, ATF3, LOC124901405, ENSG00000229919, ZBTB45, TIAL1, MIR4539, CASP2, GDPD3, OFD1, ZFHX2, SLC26A6, DENND5B-AS1, SAE1, SMYD5, OBSCN, ENSG00000224220, TLR10, AJ239322.2, PTMS, ENSG00000224647, IVD, INO80B-WBP1,
KLHL3, SCAF1, ACOT4, RNA5SP60, ARMC9, ENSG00000205534, GOPC, ZFTA, PPAT, TACC3, ENSG00000149557, CLEC17A, CDKN1A, ENSG00000280046, NDUFAF5, DENND4B, JPT2, MAT2A, KIF15, LOC105378242, CHRNA4, ENTPD5, ZNF618, XXYLT1-AS2, FBH1,
MIR3148, RN7SL677P, STK16, THOC5, AL360012.1, LACC1, TNS2, FRG1HP, DNAJC3-DT, BDNF-AS, ENSG00000271938, EVI5L, HLA-DMB, SFT2D1, ENSG00000274409, TBC1D5, DGKB, MYCL, MIR16-2, SIMC1, EEF1E1, IL15RA, MYH15, MRPS6, AL137024.1,
ENSG00000267484, DMAC2, MGST2, SYNJ2, PGAP6, ENSG00000234800, SACK1G, EFCAB13, LINC02691, ZNF500, RIDA, ASRGL1, PMCH, CDK20, SCAPER, AC096649.1, CPEB3, ELF1, AC005523.1, ENSG00000204403, CWF19L1, ATAD1, MRPL1, F8, RAB30-DT,
SLC39A3, USP30, DBR1, ZFAND5, PSMC3P1, H2AC20, TMEM67, RAD51B, ASL, YPEL5, VPS13D, TLK2, YWHAE, NKIRAS1, ANKZF1, NOPCHAP1, RNU6-1073P, FAUP4, ENSG00000213172, IP6K1, UNKL, AGO3, NCK1-DT, PMS1, LINC01569,
ZNF221, STPG1, DLL3, ENSG00000280893, PSME3IP1, ENSG00000225864, DRC2, SPIN2B, EAF1, RAE1, MRPS23, SYTL1, EDN2, EMX2, AC022182.1, ITGB6, ENSG00000242444, ENSG00000256100, ENSG00000230415, ENSG00000241993, CDC45, ENSG00000230641, GOT1, ISCA2, ATAD5
